# lncRNA transcription

Organism: Mus musculus
Source: Gene Ontology annotations
Aspect: biological process
Evidence codes: IMP mutant phenotype

The transcription of lncRNAs, non-coding RNAs over 200 nucleotides in length, from a DNA template.

Genes annotated directly (4):
- Iqch (IQ motif containing H): acts upstream of or within, IMP PMID:36975404
- Nfatc2 (nuclear factor of activated T cells, cytoplasmic, calcineurin dependent 2): acts upstream of or within, IMP (occurs in cardiac muscle cell; has input Zfas1) PMID:29475982
- Celf3 (CUGBP, Elav-like family member 3): acts upstream of or within, IMP (has input Miat) PMID:25145264
- Topaz1 (testis and ovary specific PAZ domain containing 1): acts upstream of or within, IMP (has output 4930463O16Rik) PMID:26358182

Identifier: GO:0140742
Parent terms: is a DNA-templated transcription
